# MLXIPL (MLX interacting protein like)

Organism: Homo sapiens
Source: ChEA3 tissue library, retina
Content: genes co-expressed with the factor in samples of this tissue

Co-expressed genes (300):
RP11-694O4.1, IAPP, SLC30A2, SLC30A8, HAO2, PNPLA5, PLA2G12A, STRCP1, ACSL1, ADRA2B, RPL23AP38, SNX31, GS1-259H13.13, ABCC11, NF1P8, RP11-706O15.8, DOC2GP, CTD-2114J12.1, DMGDH, TMEM38B, XCL1, LDHC, CFAP68, ZNF684, UCP1,
LIAS, NAP1L6P, RP5-875O13.7, HMGB3P23, RP11-33E24.3, DNAJB13, PRSS16, PAAF1, RPL36AP15, RP11-707G14.8, METTL8P1, MIGA1, INPP5B, TATDN3, RP11-124D2.7, S100A7, TRIM49D2, CTH, EIF4A2P3, CEP63, PGA4, SLC30A4, AC013404.1, TBCAP3, GUCY2EP,
AC007325.3, AC023491.1, FRMD1, CTB-50L17.14, TMEM41A, CTC-338M12.13, CRPPA, AC007967.3, PLIN2, BMS1P3, CMB9-22P13.1, PDK4, SNRPEP5, BTLA, RNF212, RP1-305G21.1, IBA57, EIF1AD, KSR1, TRIM49, PRAMEF25, HDAC1P2, KY, LHX6, WI2-2221J1.1,
TUBB4BP1, RP11-480O10.2, ZNF280B, LAX1, RHBG, ENPEP, RCAN1, OR2AK2, UNC5CL, ERICH2, PIGX, HNRNPCL3, RP11-605P22.1, RP1-241P17.4, ALOX15, PTENP1, RP11-715F10.6, NPL, RP11-85G20.2, GHR, RAB21, CLIP4, RP11-175B9.2, HEATR4, PCDHA10,
TMEM192, CCND2P1, RPL23AP96, SLC31A1, WEE2, IRGM, SNRPFP1, RP4-799P18.5, CD80, MARVELD3, SLC30A1, GFPT1, GRAMD2A, CEP164P1, CCDC163, RP11-166J5.1, AC015688.3, SPATA31F2P, TCEA1P2, TRIM39, AC104843.3, NTPCR, PALMD, SPINK2, RNASEL,
RP11-876N24.1, VENTX, MTCO3P46, CIDECP1, LVRN, CHCHD2P5, TMEM41B, AC027612.3, BMP8B, ETFDH, TRIM43, RP11-444E17.6, SAXO1, CTD-2651B20.5, ZCWPW2, RP11-3L10.2, GPR132, REN, SNIP1, RSPH10B, NDUFS5P4, TBATA, CTD-2073O6.1, STMND1, RPL7P1,
B3GALNT2P1, AK7, RP11-53I6.1, ABHD18, PRSS3, CIMIP5, FCF1P1, HEPHL1, TBC1D27P, TIGD6, ABCF2P2, MTFMT, FTH1P9, RP11-820K3.3, PRAMEF30P, IGHVII-74-1, RP11-360D2.1, CNDP1, RP11-589N15.1, GPR157, CTC-539A10.7, RP11-814E24.3, CTBP2P5, MOGAT1, S100A1,
RPL29P25, RP11-428I12.1, RP11-747H12.7, CCDC13, SOCS5P1, GLB1L3, RP11-345J13.1, GTF2IP11, FSAF1, RP11-21G20.4, OR13K1P, AGXT, NUCLEOLINP1, KNG1, FAHD2CP, ITGA9, SALL4, AMD1, PRAMEF4, RPL23AP24, MALRD1, RP11-114M5.3, SIGLEC16, PRAM1, RP11-452K20.1,
FBXO48, IGKV6-21, RSU1P1, AC104534.3, GATA4, APOC4, RP11-316M21.9, MKRN9P, TRIM51HP, RP11-93O17.2, FMO11P, ZFP42, PSMC1P6, TOMM22P6, CNBD1, R3HDM2P1, EFHB, THAP6, GUCY1B2, MESTP2, FAM186A, CKMT2, SLC25A20P1, ELOCP5, MTCO1P8,
AC010886.2, GSDMA, MBL3P, CH17-224D4.2, RP1-229K20.8, PSMC1P7, KANK3, MTCO3P29, ZNF80, ECEL1P2, OR7D2, PHB1P16, DEFB115, RP11-51L5.1, MTND1P6, SLC30A3, FAR2P4, THPO, RP11-296L22.7, KCNK5, PKD1L2, DCAF8L1, SPATA31F1, RCL1, RP11-507K13.4,
IGHV3-36, RP3-399J4.4, DDX53, MORF4L1P1, AC006335.11, AC008984.6, TDRD3, ZNF474, TRAJ52, KIF2B, C1QTNF9, AC010468.3, BMS1P9, P2RX7, RP11-96K14.1, KLHL3, UGT1A12P, ACACB, RP11-175M2.1, OR56A7P, FOXI1, GBP6, SETP12, C10orf71, RPP40P2,
CCDC32, PRB3, AC005539.2, RP1-127L4.10, RBPJP7, OPRD1, OR8F1P, PGBD4, IGLVI-56, OR12D2, OR8S21P, RPL23AP27, LGMNP1, OR7E116P, OR5M5P, OR2U1P, EDDM3B, PDCL3P6, DNM1P46, STK24P1, RP11-287J9.1, AC011431.1, ILDR1, RPL23AP97, AQP8
